alanine:sodium symporter activity
Gallus gallus, Gene Ontology annotations

Enables the transfer of a solute or solutes from one side of a membrane to the other according to the reaction: alanine(out) + Na+(out) = alanine(in) + Na+(in).

Identifier: GO:0015655
Synonyms: sodium:alanine symporter activity
Parent terms: is a amino acid:sodium symporter activity; is a organic acid:sodium symporter activity; is a alanine transmembrane transporter activity
Child terms with annotated genes: L-asparagine:sodium symporter activity (1)
Aspect: molecular function
Evidence codes: IEA electronic annotation; ISS sequence or structural similarity

Genes annotated directly (2):
- SLC38A2 (solute carrier family 38 member 2): enables, ISS
- SLC38A4 (solute carrier family 38 member 4): enables, IEA
